# Flat distal femoral epiphysis

Organism: Homo sapiens
Source: Human Phenotype Ontology gene annotations

An abnormal flattening of the distal epiphysis of femur.

Genes with this phenotype in their diseases (1):
- COL9A1 (collagen type IX alpha 1 chain): epiphyseal dysplasia, multiple, 6 (OMIM:614135)

Identifier: HP:0006398
Synonyms: Flat end part of outermost thighbone; Flattened distal femoral epiphyses
Parent terms: is a Abnormality of the distal femoral epiphysis; is a Flattened femoral epiphysis
